microRNA set: PTGDR2
Species: Homo sapiens
Database: miEAA, miRTarBase mature

microRNAs (30):
hsa-miR-103a-2-5p, hsa-miR-1236-3p, hsa-miR-1238-3p, hsa-miR-302c-3p, hsa-miR-3124-3p, hsa-miR-3183, hsa-miR-371b-5p, hsa-miR-372-5p, hsa-miR-373-5p, hsa-miR-4723-3p, hsa-miR-513c-5p, hsa-miR-514b-5p, hsa-miR-515-5p, hsa-miR-519d-5p, hsa-miR-519e-5p, hsa-miR-520f-3p, hsa-miR-5695, hsa-miR-616-5p, hsa-miR-6515-3p, hsa-miR-670-3p, hsa-miR-6715a-3p, hsa-miR-6715b-3p, hsa-miR-6769b-3p, hsa-miR-6780a-3p, hsa-miR-6817-3p,
hsa-miR-6873-3p, hsa-miR-6881-3p, hsa-miR-7110-3p, hsa-miR-7111-3p, hsa-miR-942-5p
